RPL3 (Saccharomyces cerevisiae): relations recorded in curated interaction databases

RPL3 interacts with AMN1 (IntAct) [PMID 16429126]; ARD1 (IntAct/BioGRID) [PMID 16429126, 17541948]; ARF2 (IntAct) [PMID 16429126]; BMS1 (BioGRID) [PMID 21724601]; CCL1 (IntAct) [PMID 16429126]; CCT4 (IntAct) [PMID 16429126]; CCT6 (IntAct/BioGRID) [PMID 16429126, 18511909]; CCT8 (IntAct) [PMID 16429126]; CDC25 (IntAct) [PMID 16429126]; CHD1 (IntAct) [PMID 16429126]; COQ4 (IntAct) [PMID 16429126]; COX15 (IntAct) [PMID 16429126]; DSN1 (BioGRID) [PMID 21107429]; ESF1 (BioGRID) [PMID 15056729]; GAR1 (IntAct) [PMID 10864042, 16429126]; GPT2 (IntAct) [PMID 16429126]; GSH1 (IntAct) [PMID 16429126]; HAS1 (IntAct) [PMID 16429126]; IDH2 (IntAct) [PMID 16429126]; KRI1 (IntAct) [PMID 16429126]; LSG1 (IntAct/BioGRID) [PMID 12374754, 16429126, 18559667, 22956913, 22995916, 23045392 and 3 more]; LTV1 (IntAct) [PMID 15611164]; MAK3 (BioGRID) [PMID 17541948]; MDN1 (IntAct) [PMID 16429126]; MRT4 (IntAct/BioGRID) [PMID 16429126, 19789271].
RPL3 interacts with NAB2 (BioGRID) [PMID 19840948]; NAF1 (BioGRID) [PMID 15798213]; NAT5 (BioGRID) [PMID 17541948]; NIP7 (IntAct) [PMID 16429126]; NMD3 (IntAct/BioGRID) [PMID 16429126, 17803941]; NOC4 (BioGRID) [PMID 29361028]; NOP2 (IntAct/BioGRID) [PMID 16429126]; NOP53 (BioGRID) [PMID 15686447]; NOP58 (BioGRID) [PMID 22995916]; NSA2 (IntAct/BioGRID) [PMID 16429126]; OLA1 (IntAct) [PMID 16429126]; ORC1 (BioGRID) [PMID 20595233]; PIM1 (IntAct) [PMID 16429126]; PIN4 (IntAct) [PMID 16429126]; PUS1 (IntAct) [PMID 16429126]; PWP1 (IntAct) [PMID 16429126]; PWP2 (IntAct/BioGRID) [PMID 16429126, 21724601]; RAI1 (IntAct/BioGRID) [PMID 12612077, 16429126]; RNR1 (IntAct) [PMID 16429126]; RNR2 (IntAct) [PMID 16429126]; RNR4 (IntAct) [PMID 16429126]; RPF1 (IntAct) [PMID 16429126]; RPF2 (IntAct/BioGRID) [PMID 16429126, 21926967, 22893726, 23788678]; RPL10 (IntAct) [PMID 16429126]; RPL13A (IntAct) [PMID 16429126].
RPL3 interacts with RPL18A (IntAct/BioGRID) [PMID 16429126]; RPL23A (IntAct) [PMID 16429126]; RPL27A (IntAct) [PMID 16429126]; RPL28 (IntAct) [PMID 16429126]; RPL30 (IntAct) [PMID 16429126]; RPL35A (IntAct) [PMID 16429126]; RPL36A (IntAct) [PMID 16429126]; RPL38 (IntAct) [PMID 16429126]; RPL5 (IntAct) [PMID 16429126]; RPL7A (IntAct) [PMID 16429126]; RPN1 (IntAct) [PMID 16429126]; RPS13 (IntAct) [PMID 16429126]; RPS17B (IntAct) [PMID 16429126]; RPS2 (IntAct) [PMID 15611164]; RPS20 (IntAct) [PMID 16429126]; RPS3 (IntAct) [PMID 16429126]; RPS5 (IntAct) [PMID 16429126]; RRP1 (IntAct/BioGRID) [PMID 11158312, 11728313, 15100437, 16429126]; RRP12 (IntAct/BioGRID) [PMID 16429126]; RRP8 (IntAct) [PMID 10864042]; RRS1 (IntAct/BioGRID) [PMID 11893754, 16429126]; SMC3 (IntAct/BioGRID) [PMID 16429126]; SRP54 (BioGRID) [PMID 21765803]; SRP68 (BioGRID) [PMID 21765803]; SRP72 (BioGRID) [PMID 21765803].
RPL3 interacts with SSA1 (IntAct) [PMID 19536198, 23217712]; TOM1 (BioGRID) [PMID 27552055]; TYW1 (IntAct) [PMID 16429126]; URB1 (BioGRID) [PMID 15226434]; URB2 (BioGRID) [PMID 21926967]; UTP20 (IntAct) [PMID 16429126].
RPL3 is in a complex with RPL10 (IntAct) [PMID 14681455]; RPL23A (IntAct) [PMID 14681455]; RPL28 (IntAct) [PMID 14681455]; RPL29 (IntAct) [PMID 14681455]; RPL30 (IntAct) [PMID 14681455]; RPL32 (IntAct) [PMID 14681455]; RPL38 (IntAct) [PMID 14681455]; RPL39 (IntAct) [PMID 14681455]; RPL5 (IntAct) [PMID 14681455].